Curated Gene Ontology annotations of one organism
Evidence codes: IDA direct assay; ISS sequence or structural similarity

Golgi apparatus (cellular component, GO:0005794)
- PRNP (Major prion protein): located in, ISS

blood microparticle (cellular component, GO:0072562)
- TGFB1 (Transforming growth factor beta-1 proprotein): located in, ISS

brush border (cellular component, GO:0005903)
- VINC (Vinculin): located in, ISS

cell surface (cellular component, GO:0009986)
- TGFB1: located in, ISS

cytoplasm (cellular component, GO:0005737)
- TGFB1: located in, ISS
- RPS26 (Small ribosomal subunit protein eS26): located in, ISS
- KITLG (Kit ligand): located in, ISS
- D6RBW1 (Eukaryotic translation initiation factor 4E): located in, ISS
- CRYAA (Alpha-crystallin A chain): located in, ISS

cytoplasmic side of rough endoplasmic reticulum membrane (cellular component, GO:0098556)
- RPS26: located in, ISS

cytosolic small ribosomal subunit (cellular component, GO:0022627)
- RPS26: part of, ISS

dendrite (cellular component, GO:0030425)
- CRIPT (Cysteine-rich PDZ-binding protein): located in, ISS

dendritic shaft (cellular component, GO:0043198)
- CRIPT: located in, ISS

dendritic spine (cellular component, GO:0043197)
- CRIPT: located in, ISS

extracellular matrix (cellular component, GO:0031012)
- TGFB3 (Transforming growth factor beta-3 proprotein): located in, ISS
- TGFB2 (Transforming growth factor beta): located in, ISS

extracellular region (cellular component, GO:0005576)
- POMC (Pro-opiomelanocortin): located in, ISS
- TGFB1: located in, ISS
- APOC1 (Apolipoprotein C-I): located in, ISS
- SAA2P0DJI9 (Serum amyloid A-2 protein): located in, ISS
- IGF2 (Insulin-like growth factor 2): located in, ISS
- TGFB2: located in, ISS
- LPL (Lipoprotein lipase): located in, ISS
- IL6 (Interleukin-6): located in, ISS
- IBP2 (Insulin-like growth factor-binding protein 2): located in, ISS

filopodium (cellular component, GO:0030175)
- KITLG: located in, ISS

inner dense plaque of desmosome (cellular component, GO:0090637)
- VINC: located in, ISS

lamellipodium (cellular component, GO:0030027)
- KITLG: located in, ISS

membrane raft (cellular component, GO:0045121)
- PRNP: colocalizes with, ISS

mitochondrial inner membrane (cellular component, GO:0005743)
- MT-CYB (Cytochrome b): located in, ISS
- MT-ND4L (NADH-ubiquinone oxidoreductase chain 4L): located in, ISS

neuronal cell body (cellular component, GO:0043025)
- CRIPT: located in, ISS

nuclear inner membrane (cellular component, GO:0005637)
- PTGS2 (Prostaglandin G/H synthase 2): located in, ISS

nuclear outer membrane (cellular component, GO:0005640)
- PTGS2: located in, ISS

nucleus (cellular component, GO:0005634)
- NRF1 (Nuclear respiratory factor 1 NLS/DNA-binding dimerisation domain-containing protein): located in, ISS
- TGFB1: located in, ISS
- PROX1 (Prospero domain-containing protein): located in, ISS
- CRYAA: located in, ISS

outer dense plaque of desmosome (cellular component, GO:0090636)
- VINC: located in, ISS

perinuclear region of cytoplasm (cellular component, GO:0048471)
- D6RBW1: located in, ISS

plasma membrane (cellular component, GO:0005886)
- XPR1 (Solute carrier family 53 member 1): located in, ISS
- VINC: located in, ISS
- KITLG: located in, ISS
- PRNP: located in, ISS
- IGF1R (Tyrosine-protein kinase receptor): located in, ISS
- LPL: located in, ISS

postsynaptic density (cellular component, GO:0014069)
- CRIPT: located in, ISS

respiratory chain complex I (cellular component, GO:0045271)
- MT-ND4L: part of, ISS

ribosome (cellular component, GO:0005840)
- RPS26: part of, ISS

rough endoplasmic reticulum (cellular component, GO:0005791)
- RPS26: located in, ISS

terminal web (cellular component, GO:1990357)
- VINC: located in, ISS

zonula adherens (cellular component, GO:0005915)
- VINC: located in, ISS

DNA binding (molecular function, GO:0003677)
- Lef-1 (Lymphoid enhancer-binding factor 1): enables, ISS

DNA binding, bending (molecular function, GO:0008301)
- E7ES08 (High mobility group protein B3): enables, ISS
- Lef-1: enables, ISS

DNA-binding transcription factor binding (molecular function, GO:0140297)
- D6RBW1: enables, ISS

NADH dehydrogenase (ubiquinone) activity (molecular function, GO:0008137)
- MT-ND4L: enables, ISS

PDZ domain binding (molecular function, GO:0030165)
- CRIPT: enables, ISS

RNA polymerase II cis-regulatory region sequence-specific DNA binding (molecular function, GO:0000978)
- NRF1: enables, ISS

amyloid-beta binding (molecular function, GO:0001540)
- TGFB2: enables, ISS

copper ion binding (molecular function, GO:0005507)
- PRNP: enables, ISS

cyclin-dependent protein serine/threonine kinase inhibitor activity (molecular function, GO:0004861)
- CDKN1B (Cyclin-dependent kinase inhibitor 1B): enables, ISS

efflux transmembrane transporter activity (molecular function, GO:0015562)
- XPR1: enables, ISS

enzyme binding (molecular function, GO:0019899)
- D6RBW1: enables, ISS

eukaryotic initiation factor 4G binding (molecular function, GO:0031370)
- D6RBW1: enables, ISS

four-way junction DNA binding (molecular function, GO:0000400)
- E7ES08: enables, ISS

heme binding (molecular function, GO:0020037)
- PTGS2: enables, ISS

heparan sulfate proteoglycan binding (molecular function, GO:0043395)
- LPL: enables, ISS

heparin binding (molecular function, GO:0008201)
- LPL: enables, ISS

identical protein binding (molecular function, GO:0042802)
- TGFB3: enables, ISS

inositol hexakisphosphate binding (molecular function, GO:0000822)
- XPR1: enables, ISS

insulin-like growth factor binding (molecular function, GO:0005520)
- IGF1R: enables, ISS

integrin binding (molecular function, GO:0005178)
- IGF2: enables, ISS

lipoprotein lipase activity (molecular function, GO:0004465)
- B3KRV7 (Lipoprotein lipase): enables, ISS
- LPL: enables, ISS

lipoprotein particle binding (molecular function, GO:0071813)
- LPL: enables, ISS

microtubule binding (molecular function, GO:0008017)
- CRIPT: enables, ISS

phosphate transmembrane transporter activity (molecular function, GO:0005315)
- XPR1: enables, ISS

phosphatidylinositol-4,5-bisphosphate phospholipase C activity (molecular function, GO:0004435)
- PLCB1 (Phosphoinositide phospholipase C): enables, ISS

prostaglandin-endoperoxide synthase activity (molecular function, GO:0004666)
- PTGS2: enables, ISS

protein binding (molecular function, GO:0005515)
- TGFB1: enables, ISS

protein homodimerization activity (molecular function, GO:0042803)
- NRF1: enables, ISS
- TGFB2: enables, ISS

protein tyrosine kinase activity (molecular function, GO:0004713)
- FES (Tyrosine-protein kinase): enables, IDA PMID:6254060

protein-containing complex binding (molecular function, GO:0044877)
- CRIPT: enables, ISS

signaling receptor binding (molecular function, GO:0005102)
- TGFB2: enables, ISS

transforming growth factor beta binding (molecular function, GO:0050431)
- TGFB3: enables, ISS

transforming growth factor beta receptor binding (molecular function, GO:0005160)
- TGFB2: enables, ISS

triacylglycerol lipase activity (molecular function, GO:0004806)
- LPL: enables, ISS

type I transforming growth factor beta receptor binding (molecular function, GO:0034713)
- TGFB1: enables, ISS
- TGFB3: enables, ISS

type II transforming growth factor beta receptor binding (molecular function, GO:0005114)
- TGFB1: enables, ISS
- TGFB3: enables, ISS
- TGFB2: enables, ISS

type III transforming growth factor beta receptor binding (molecular function, GO:0034714)
- TGFB1: enables, ISS
- TGFB3: enables, ISS
- TGFB2: enables, ISS

ATP biosynthetic process (biological process, GO:0006754)
- TGFB1: involved in, ISS

DNA geometric change (biological process, GO:0032392)
- E7ES08: involved in, ISS

T-helper 17 cell lineage commitment (biological process, GO:0072540)
- IL6: involved in, ISS

cardiac epithelial to mesenchymal transition (biological process, GO:0060317)
- TGFB2: involved in, ISS

cardiac muscle cell proliferation (biological process, GO:0060038)
- TGFB2: involved in, ISS

cardioblast differentiation (biological process, GO:0010002)
- TGFB2: involved in, ISS

cell migration (biological process, GO:0016477)
- TGFB2: involved in, ISS

cell morphogenesis (biological process, GO:0000902)
- TGFB2: involved in, ISS

cell-cell junction organization (biological process, GO:0045216)
- TGFB1: involved in, ISS
- TGFB3: involved in, ISS
- TGFB2: involved in, ISS

cellular response to transforming growth factor beta stimulus (biological process, GO:0071560)
- TGFB1: involved in, ISS

chondrocyte differentiation (biological process, GO:0002062)
- TGFB1: involved in, ISS

chylomicron remodeling (biological process, GO:0034371)
- LPL: involved in, ISS

collagen fibril organization (biological process, GO:0030199)
- TGFB2: involved in, ISS

cyclooxygenase pathway (biological process, GO:0019371)
- PTGS2: involved in, ISS

cytoplasmic microtubule organization (biological process, GO:0031122)
- CRIPT: involved in, ISS

cytoplasmic translation (biological process, GO:0002181)
- RPS26: involved in, ISS

detection of hypoxia (biological process, GO:0070483)
- TGFB3: involved in, ISS

embryonic digestive tract development (biological process, GO:0048566)
- TGFB2: involved in, ISS

embryonic placenta development (biological process, GO:0001892)
- IGF2: involved in, ISS

epithelial cell differentiation (biological process, GO:0030855)
- TGFB2: acts upstream of, ISS

epithelial to mesenchymal transition (biological process, GO:0001837)
- TGFB2: involved in, ISS

extracellular matrix assembly (biological process, GO:0085029)
- TGFB1: involved in, ISS

extrinsic apoptotic signaling pathway (biological process, GO:0097191)
- TGFB1: involved in, ISS
- TGFB2: involved in, ISS

eye development (biological process, GO:0001654)
- TGFB2: involved in, ISS

face morphogenesis (biological process, GO:0060325)
- TGFB3: involved in, ISS

fatty acid metabolic process (biological process, GO:0006631)
- LPL: involved in, ISS

glial cell migration (biological process, GO:0008347)
- TGFB2: involved in, ISS

glucose homeostasis (biological process, GO:0042593)
- IL6: involved in, ISS

hair follicle development (biological process, GO:0001942)
- TGFB2: involved in, ISS

heart development (biological process, GO:0007507)
- TGFB2: involved in, ISS

heart morphogenesis (biological process, GO:0003007)
- TGFB2: involved in, ISS

hematopoietic progenitor cell differentiation (biological process, GO:0002244)
- TGFB1: involved in, ISS

hepatocyte proliferation (biological process, GO:0072574)
- IL6: involved in, ISS

hyaluronan catabolic process (biological process, GO:0030214)
- TGFB1: involved in, ISS

interleukin-6-mediated signaling pathway (biological process, GO:0070102)
- IL6: involved in, ISS

intracellular phosphate ion homeostasis (biological process, GO:0030643)
- XPR1: involved in, ISS

liver regeneration (biological process, GO:0097421)
- IL6: involved in, ISS

mRNA stabilization (biological process, GO:0048255)
- VIP (Glucagon / GIP / secretin / VIP family domain-containing protein): involved in, ISS

negative regulation of DNA-templated transcription (biological process, GO:0045892)
- TGFB1: involved in, ISS

negative regulation of blood vessel endothelial cell migration (biological process, GO:0043537)
- TGFB1: involved in, ISS

negative regulation of cell cycle (biological process, GO:0045786)
- TGFB1: involved in, ISS

negative regulation of cell growth (biological process, GO:0030308)
- TGFB1: involved in, ISS
- TGFB2: involved in, ISS

negative regulation of cell population proliferation (biological process, GO:0008285)
- TGFB1: involved in, ISS
- TGFB3: involved in, ISS
- TGFB2: involved in, ISS

negative regulation of cell-cell adhesion mediated by cadherin (biological process, GO:2000048)
- TGFB1: involved in, ISS

negative regulation of epithelial cell proliferation (biological process, GO:0050680)
- TGFB1: involved in, ISS
- TGFB2: involved in, ISS

negative regulation of fat cell differentiation (biological process, GO:0045599)
- TGFB1: involved in, ISS

negative regulation of gene expression (biological process, GO:0010629)
- TGFB1: involved in, ISS

negative regulation of hyaluronan biosynthetic process (biological process, GO:1900126)
- TGFB1: involved in, ISS

negative regulation of macrophage cytokine production (biological process, GO:0010936)
- TGFB1: involved in, ISS
- TGFB3: involved in, ISS
- TGFB2: involved in, ISS

negative regulation of muscle cell differentiation (biological process, GO:0051148)
- IGF2: involved in, ISS

negative regulation of myoblast differentiation (biological process, GO:0045662)
- TGFB1: involved in, ISS

negative regulation of skeletal muscle tissue development (biological process, GO:0048642)
- TGFB1: involved in, ISS

negative regulation of transcription by RNA polymerase II (biological process, GO:0000122)
- IGF2: involved in, ISS

phosphate ion transmembrane transport (biological process, GO:0035435)
- XPR1: involved in, ISS

phosphate-containing compound metabolic process (biological process, GO:0006796)
- TGFB1: involved in, ISS

positive regulation of DNA-templated transcription (biological process, GO:0045893)
- TGFB3: involved in, ISS

positive regulation of SMAD protein signal transduction (biological process, GO:0060391)
- TGFB1: involved in, ISS
- TGFB2: involved in, ISS

positive regulation of blood vessel endothelial cell migration (biological process, GO:0043536)
- TGFB1: involved in, ISS

positive regulation of cardioblast differentiation (biological process, GO:0051891)
- TGFB2: involved in, ISS

positive regulation of cell adhesion mediated by integrin (biological process, GO:0033630)
- TGFB2: involved in, ISS

positive regulation of cell migration (biological process, GO:0030335)
- TGFB1: involved in, ISS

positive regulation of cell population proliferation (biological process, GO:0008284)
- TGFB1: involved in, ISS
- TGFB3: involved in, ISS
- IGF2: involved in, ISS
- TGFB2: involved in, ISS

positive regulation of chemotaxis (biological process, GO:0050921)
- TGFB1: involved in, ISS

positive regulation of collagen biosynthetic process (biological process, GO:0032967)
- TGFB1: involved in, ISS
- TGFB3: involved in, ISS

positive regulation of epidermal growth factor receptor signaling pathway (biological process, GO:0045742)
- TGFB1: acts upstream of, ISS

positive regulation of epithelial cell migration (biological process, GO:0010634)
- TGFB2: involved in, ISS

positive regulation of epithelial to mesenchymal transition (biological process, GO:0010718)
- TGFB1: involved in, ISS
- TGFB3: involved in, ISS
- TGFB2: involved in, ISS

positive regulation of fibroblast migration (biological process, GO:0010763)
- TGFB1: involved in, ISS

positive regulation of heart contraction (biological process, GO:0045823)
- TGFB2: involved in, ISS

positive regulation of integrin biosynthetic process (biological process, GO:0045726)
- TGFB2: acts upstream of, ISS

positive regulation of interleukin-17 production (biological process, GO:0032740)
- TGFB1: involved in, ISS

positive regulation of isotype switching to IgA isotypes (biological process, GO:0048298)
- TGFB1: involved in, ISS

positive regulation of neuron apoptotic process (biological process, GO:0043525)
- TGFB2: involved in, ISS

positive regulation of phosphatidylinositol 3-kinase/protein kinase B signal transduction (biological process, GO:0051897)
- TGFB2: involved in, ISS

positive regulation of protein import into nucleus (biological process, GO:0042307)
- TGFB1: involved in, ISS

positive regulation of protein metabolic process (biological process, GO:0051247)
- TGFB1: involved in, ISS

positive regulation of protein secretion (biological process, GO:0050714)
- TGFB2: involved in, ISS

positive regulation of protein-containing complex assembly (biological process, GO:0031334)
- TGFB1: involved in, ISS

positive regulation of receptor signaling pathway via STAT (biological process, GO:1904894)
- IL6: involved in, ISS

positive regulation of stress-activated MAPK cascade (biological process, GO:0032874)
- TGFB2: involved in, ISS

positive regulation of superoxide anion generation (biological process, GO:0032930)
- TGFB1: involved in, ISS

positive regulation of timing of catagen (biological process, GO:0051795)
- TGFB2: involved in, ISS

positive regulation of transcription by RNA polymerase II (biological process, GO:0045944)
- TGFB1: involved in, ISS

prolactin secretion (biological process, GO:0070459)
- VIP: involved in, ISS

prostaglandin biosynthetic process (biological process, GO:0001516)
- PTGS2: involved in, ISS

protein localization to microtubule (biological process, GO:0035372)
- CRIPT: involved in, ISS

receptor catabolic process (biological process, GO:0032801)
- TGFB1: involved in, ISS

regulation of cell population proliferation (biological process, GO:0042127)
- TGFB2: involved in, ISS

regulation of glucagon secretion (biological process, GO:0070092)
- IL6: involved in, ISS

regulation of insulin secretion (biological process, GO:0050796)
- IL6: involved in, ISS

regulation of muscle cell differentiation (biological process, GO:0051147)
- IGF2: involved in, ISS

regulation of neuroinflammatory response (biological process, GO:0150077)
- PTGS2: involved in, ISS

regulation of postsynaptic density protein 95 clustering (biological process, GO:1902897)
- CRIPT: involved in, ISS

regulation of thalamus size (biological process, GO:0090067)
- SC6A4 (Transporter): involved in, ISS

regulation of transforming growth factor beta2 production (biological process, GO:0032909)
- TGFB2: involved in, ISS

replicative senescence (biological process, GO:0090399)
- SERPINE1 (Plasminogen activator inhibitor 1): involved in, ISS

response to activity (biological process, GO:0014823)
- IL6: involved in, ISS

response to cholesterol (biological process, GO:0070723)
- TGFB1: involved in, ISS

response to estradiol (biological process, GO:0032355)
- TGFB1: involved in, ISS

response to glucose (biological process, GO:0009749)
- B3KRV7: involved in, ISS
- LPL: involved in, ISS

response to growth hormone (biological process, GO:0060416)
- IBP5 (Insulin-like growth factor-binding protein 5): involved in, ISS

response to hypoxia (biological process, GO:0001666)
- TGFB3: involved in, ISS

response to insulin (biological process, GO:0032868)
- IBP2: involved in, ISS

response to progesterone (biological process, GO:0032570)
- TGFB1: involved in, ISS
- TGFB3: involved in, ISS
- TGFB2: involved in, ISS

response to wounding (biological process, GO:0009611)
- TGFB1: involved in, ISS
- TGFB2: involved in, ISS

salivary gland morphogenesis (biological process, GO:0007435)
- TGFB1: involved in, ISS
- TGFB3: involved in, ISS
- TGFB2: involved in, ISS

signal transduction (biological process, GO:0007165)
- TGFB2: involved in, ISS

signaling (biological process, GO:0023052)
- TGFB2: involved in, ISS

transforming growth factor beta receptor signaling pathway (biological process, GO:0007179)
- TGFB1: involved in, ISS
- TGFB3: involved in, ISS
- TGFB2: involved in, ISS

triglyceride catabolic process (biological process, GO:0019433)
- LPL: involved in, ISS

vascular endothelial growth factor production (biological process, GO:0010573)
- IL6: involved in, ISS

Organism: Neogale vison
